# coenzyme A biosynthetic process

Organism: Gallus gallus
Source: Gene Ontology annotations
Aspect: biological process
Evidence codes: IBA biological aspect of ancestor; IEA electronic annotation

The chemical reactions and pathways resulting in the formation of coenzyme A, 3'-phosphoadenosine-(5')diphospho(4')pantatheine, an acyl carrier in many acylation and acyl-transfer reactions in which the intermediate is a thiol ester.

Genes annotated directly (5):
- ACAT1 (acetyl-CoA acetyltransferase 1): involved in, IEA
- ACOT7 (acyl-CoA thioesterase 7): involved in, IEA
- DCAKD (dephospho-CoA kinase domain containing): involved in, IEA
- PPCDC (phosphopantothenoylcysteine decarboxylase): involved in, IBA; IEA
- PPCS (phosphopantothenoylcysteine synthetase): involved in, IBA; IEA

Genes annotated directly: involved in, IEA; IBA (4):
PANK4, PANK3, A0A8V0ZIN8, PANK2

Identifier: GO:0015937
Synonyms: CoA biosynthesis; coenzyme A anabolism; coenzyme A biosynthesis; coenzyme A formation; coenzyme A synthesis
Parent terms: is a coenzyme A metabolic process; is a sulfur compound biosynthetic process; is a purine-containing compound biosynthetic process; is a nucleoside phosphate biosynthetic process
